trophoblastic
Homo sapiens, Harmonizome dataset GeneRIF Biological Term Annotations

Set type: biological term
Association: gene-biological term associations from literature-supported statements describing functions of genes
Measurement: association by literature curation

Genes (90):
- ADAMTS4 (ADAM metallopeptidase with thrombospondin type 1 motif 4)
- ADAMTS5 (ADAM metallopeptidase with thrombospondin type 1 motif 5)
- ADIPOQ (adiponectin, C1Q and collagen domain containing)
- ALPP (alkaline phosphatase, placental)
- ANG (angiogenin)
- ASPH (aspartate beta-hydroxylase)
- BTC (betacellulin)
- CDH1 (cadherin 1)
- CDH2 (cadherin 2)
- CDH5 (cadherin 5)
- CDKN1C (cyclin dependent kinase inhibitor 1C)
- CDKN2A (cyclin dependent kinase inhibitor 2A)
- CEACAM5 (CEA cell adhesion molecule 5)
- CEBPA (CCAAT enhancer binding protein alpha)
- CEBPB (CCAAT enhancer binding protein beta)
- CGB3 (chorionic gonadotropin subunit beta 3)
- CSF3 (colony stimulating factor 3)
- CTLA4 (cytotoxic T-lymphocyte associated protein 4)
- CYP11A1 (cytochrome P450 family 11 subfamily A member 1)
- DCD (dermcidin)
- DIO2 (iodothyronine deiodinase 2)
- DYSF (dysferlin)
- EGFR (epidermal growth factor receptor)
- ENTPD1 (ectonucleoside triphosphate diphosphohydrolase 1)
- ERBB4 (erb-b2 receptor tyrosine kinase 4)
- ERVFRD-1 (endogenous retrovirus group FRD member 1, envelope)
- ERVW-1 (endogenous retrovirus group W member 1, envelope)
- FASN (fatty acid synthase)
- FLT1 (fms related receptor tyrosine kinase 1)
- FTL (ferritin light chain)
- GCM1 (GCM transcription factor 1)
- GNRHR (gonadotropin releasing hormone receptor)
- GPC3 (glypican 3)
- HOPX (HOP homeobox)
- HSD3B1 (hydroxy-delta-5-steroid dehydrogenase, 3 beta- and steroid delta-isomerase 1)
- HSPA5 (heat shock protein family A (Hsp70) member 5)
- HTRA1 (HtrA serine peptidase 1)
- IDO1 (indoleamine 2,3-dioxygenase 1)
- IGFBP1 (insulin like growth factor binding protein 1)
- IL18 (interleukin 18)
- IL1B (interleukin 1 beta)
- INHA (inhibin subunit alpha)
- INS (insulin)
- ITGA1 (integrin subunit alpha 1)
- ITGA5 (integrin subunit alpha 5)
- KHDRBS1 (KH RNA binding domain containing, signal transduction associated 1)
- LEP (leptin)
- LEPR (leptin receptor)
- LHCGR (luteinizing hormone/choriogonadotropin receptor)
- LIF (LIF interleukin 6 family cytokine)
- LOX (lysyl oxidase)
- MAPK1 (mitogen-activated protein kinase 1)
- MAPK3 (mitogen-activated protein kinase 3)
- MFN2 (mitofusin 2)
- MIR512-1 (microRNA 512-1)
- MKI67 (marker of proliferation Ki-67)
- MYOF (myoferlin)
- NANOG (Nanog homeobox)
- NFKBIA (NFKB inhibitor alpha)
- NOS3 (nitric oxide synthase 3)
- P2RY2 (purinergic receptor P2Y2)
- PAEP (progestagen associated endometrial protein)
- PAK1 (p21 (RAC1) activated kinase 1)
- PAK4 (p21 (RAC1) activated kinase 4)
- PAPPA (pappalysin 1)
- PARK7 (Parkinsonism associated deglycase)
- PAWR (pro-apoptotic WT1 regulator)
- PDCD1 (programmed cell death 1)
- PGF (placental growth factor)
- PGR (progesterone receptor)
- POU5F1 (POU class 5 homeobox 1)
- PPARG (peroxisome proliferator activated receptor gamma)
- PPP1R13B (protein phosphatase 1 regulatory subunit 13B)
- PPP3R1 (protein phosphatase 3 regulatory subunit B, alpha)
- PSCA (prostate stem cell antigen)
- PTEN (phosphatase and tensin homolog)
- RELA (RELA proto-oncogene, NF-kB subunit)
- RPSA (ribosomal protein SA)
- SERPINB9 (serpin family B member 9)
- SIGLEC6 (sialic acid binding Ig like lectin 6)
- SPP1 (secreted phosphoprotein 1)
- STAT3 (signal transducer and activator of transcription 3)
- TGFB1 (transforming growth factor beta 1)
- TIE1 (tyrosine kinase with immunoglobulin like and EGF like domains 1)
- TIMP1 (TIMP metallopeptidase inhibitor 1)
- TIMP2 (TIMP metallopeptidase inhibitor 2)
- TNFSF10 (TNF superfamily member 10)
- TP53 (tumor protein p53)
- TWIST1 (twist family bHLH transcription factor 1)
- VEGFA (vascular endothelial growth factor A)
